interleukin-11 binding
Canis lupus familiaris, Gene Ontology annotations

Binding to interleukin-11.

Identifier: GO:0019970
Synonyms: IL-11 binding
Parent terms: is a growth factor binding; is a cytokine binding
Aspect: molecular function
Evidence codes: IBA biological aspect of ancestor; IEA electronic annotation

Genes annotated directly (3):
- CNTFR (ciliary neurotrophic factor receptor): enables, IBA; IEA
- IL11RA (interleukin 11 receptor subunit alpha): enables, IBA
- IL6R (interleukin 6 receptor): enables, IBA; IEA
